Organism: Rattus norvegicus
Source: Gene Ontology annotations
Aspect: biological process
Evidence codes: ISO sequence orthology; ISS sequence or structural similarity

Genes annotated directly (1):
- Tnni3k (TNNI3 interacting kinase): involved in, ISS; ISO

Further genes annotated to more specific terms (13):
Cacna2d1, Ctnna3, Dsc2, Dsg2, Dsp, Gja5, Jup, Kcna5, Pkp2, Scn10a, Scn5a, Tbx5, Trpm4

GO term: bundle of His cell to Purkinje myocyte communication
The process that mediates interactions between a bundle of His cell and its surroundings that contributes to the process of the bundle of His cell communicating with a Purkinje myocyte in cardiac conduction. Encompasses interactions such as signaling or attachment between one cell and another cell, between a cell and an extracellular matrix, or between a cell and any other aspect of its environment.
Identifier: GO:0086069
Synonyms: bundle of His cardiac muscle cell to Purkinje myocyte communication; ventricular conduction system cell to cell communication
Parent terms: is a cell communication involved in cardiac conduction
Child terms with annotated genes: bundle of His cell to Purkinje myocyte signaling (5); bundle of His cell to Purkinje myocyte communication by electrical coupling (2); bundle of His cell-Purkinje myocyte adhesion involved in cell communication (6)
